Organism: Homo sapiens
Source: Harmonizome dataset GO Biological Process Annotations 2025
Set type: biological process
Association: gene-biological process associations from curated gene annotations
Measurement: association by literature curation

Genes (383):
AHI1, AIFM2, AKT1, AMIGO2, ANG, ANGPT1, ANGPT4, ANGPTL4, ANKLE2, ANP32B, ANXA1, ANXA4, ANXA5, API5, APIP, ARAF, AREL1, ARF4, ARHGAP10, ARHGDIA, ARL6IP1, ARMC10, ASCL1, ASNS, ATAD3A,
ATF5, ATG5, AVEN, AXL, AZU1, BABAM2, BAD, BAG1, BAG3, BAG4, BARD1, BCL2, BCL2A1, BCL2L1, BCL2L10, BCL2L12, BCL2L2, BCL3, BECN1, BFAR, BIRC2, BIRC3, BIRC5, BIRC6, BIRC7,
BNIP1, BNIP2, BNIP3, BNIP3L, BRAF, CAAP1, CAPN3, CARD14, CASP2, CBL, CBX4, CCND2, CD27, CD28, CD38, CD40LG, CD44, CD74, CDK1, CDSN, CEACAM5, CERKL, CFLAR, CIAPIN1, CIB1,
CITED2, CLEC5A, CLN3, COMP, COPS5, CREB1, CRIPTO3, CRYAB, CTNNB1, CTSH, CX3CL1, DAB2, DDAH2, DDRGK1, DDX3X, DHRS2, DKK1, DNAJA1, DNAJA3, DNAJC3, DPP8, DPP9, DSG2, DSTYK, EGFR,
EGR3, ERBB2, ERBB3, ERBB4, ERCC5, ERFE, EVI2B, FAIM2, FANK1, FASN, FATE1, FCMR, FFAR4, FHL2, FIGNL1, FKBP8, FLNA, FLT4, FMN2, FOXE3, FOXO1, FSTL1, FTH1, FXN, GAS6,
GATA1, GATA6, GCG, GCLC, GDNF, GHRL, GLO1, GLYAT, GOLPH3, GPX4, GREM1, GRK5, GSK3B, GSTP1, HAX1, HCK, HDAC1, HDAC2, HDAC3, HIGD1A, HIGD2A, HIPK3, HMGA2, HMGN5, HMOX1,
HNRNPK, HPN, HSP90B1, HSPA1A, HSPA1B, HSPA5, HSPA9, HSPB1, HSPB2, HSPB6, HSPD1, HTATIP2, HTR2B, HYPK, IER3, IFI6, IFIT3, IGF1, IGF1R, IL10, IL2, IL2RB, IL31RA, IL4, IL6,
IL6ST, IL7, ITCH, KANK2, KHDC3L, KIF14, KLHL20, KRT18, LACRT, LAMTOR5, LAPTM5, LEF1, LOC102724652, LONP1, LRP2, LTF, LTK, MAGEA4, MALT1, MAP4K4, MAPK8, MAPK8IP3, MAPKAP1, MBD4, MCL1,
MDM2, MECOM, MED12, MGMT, MIEN1, MINDY4, MLST8, MMP9, MPO, MRE11, MTDH, MTOR, MYC, MYDGF, MYO18A, NAA15, NAA16, NAA35, NAA38, NAIP, NCKAP1L, NFE2L2, NFKB1, NIBAN2, NKX2-5,
NKX2-6, NLRP3, NME2, NOL3, NOTCH2, NPM1, NQO1, NR1H4, NTRK1, NTSR1, NUAK2, NUGGC, NUP62, NUPR1, OPN3, OSR1, PA2G4, PAGE4, PAX2, PAX7, PDCD10, PDPN, PEPD, PHB2, PHIP,
PIDD1, PIK3R1, PIM2, PIM3, PKHD1, PKN2, PLAUR, PLK1, PLK2, PLK3, POU3F3, POU4F1, PPIF, PPT1, PRAME, PRAP1, PRDM9, PRDX2, PRDX3, PRDX5, PRELID1, PRKAA1, PRKAA2, PRKCI, PRKDC,
PRLR, PROC, PROK2, PRR5, PSEN1, PSMC5, PSMD10, PTK2, PTK2B, PTMA, PTMS, RELA, RHBDD1, RICTOR, RIPK1, RNASE3, RNF144B, RNF157, RPL15, RPS3A, RPS6KA1, RPS6KA3, RPS6KB1, S100A9, SC5D,
SCX, SEMA4D, SERPINB9, SFRP1, SH3RF1, SH3RF2, SHC1, SHH, SIAH2, SIRT1, SIX4, SLC7A11, SLTM, SMAD5, SMAD6, SMG9, SNCA, SOCS2, SOCS3, SON, SOS1, SOX8, SOX9, SPHK1, SPRY2,
SQSTM1, SRC, STIL, SUPV3L1, SYNGAP1, TAF9, TAF9B, TAX1BP1, TBX3, TCIM, TEK, TENT5B, TFAP2A, TFAP2B, TFRC, THBS1, TIGAR, TJP1, TM7SF3, TMBIM4, TMBIM6, TMEM109, TMEM14A, TMIGD1, TNFAIP8,
TNFRSF10D, TNFRSF6B, TNFSF18, TP53, TPT1, TREM2, TRIAP1, TSC22D1, TSLP, TXNDC5, UBE2Z, UFM1, VDAC1, VEGFA, VEGFB, VHL, VPS72, VTCN1, WDR73, WFS1, WNK3, WNT1, WNT5A, WT1, XBP1,
XIAP, XPNPEP1, YME1L1, YWHAZ, ZFAND6, ZNF16, ZNF268, ZNF830

Gene list: negative regulation of programmed cell death
Any process that stops, prevents, or reduces the frequency, rate or extent of programmed cell death, cell death resulting from activation of endogenous cellular processes. (Gene Ontology, GO_0043069)
Link: http://amigo.geneontology.org/amigo/term/GO:0043069
